FAM81B (Homo sapiens): relations recorded in curated interaction databases

FAM81B interacts with ARHGAP1 (BioGRID) [PMID 33961781]; CDK5RAP2 (IntAct/BioGRID) [PMID 28514442, 33961781]; DDI2 (BioGRID) [PMID 33961781]; IFT20 (IntAct/BioGRID) [PMID 32296183]; LZTS1 (IntAct/BioGRID) [PMID 32296183]; NES (IntAct/BioGRID) [PMID 30021884]; OXSM (BioGRID) [PMID 33961781]; PCM1 (IntAct/BioGRID) [PMID 28514442, 33961781]; PCNT (IntAct/BioGRID) [PMID 28514442, 33961781]; PRNP (BioGRID) [PMID 36543142]; PYGM (BioGRID) [PMID 33961781]; RET (BioGRID) [PMID 28514442, 33961781]; RINT1 (IntAct/BioGRID) [PMID 25416956, 31515488]; RNPS1 (IntAct/BioGRID) [PMID 32296183]; UBA3 (BioGRID) [PMID 33961781]; UBA6 (BioGRID) [PMID 33961781]; ZNF655 (IntAct/BioGRID) [PMID 32296183].